GO term: nematocyst
Species: Danio rerio
Database: Gene Ontology annotations
Description: An organelle found in cnidoblast (nematoblast) cells. When matured, these stinging organelles store toxins and can deliver them when the cnidocil (a short extension of the cnidocyst) is stimulated by a prey or another stimulus.
Identifier: GO:0042151
Synonyms: cnidocyst
Parent terms: is a intracellular membraneless organelle; part of cell cortex
Aspect: cellular component
Evidence codes: IEA electronic annotation

Genes annotated directly (1):
- apnl (actinoporin-like protein): located in, IEA
